Organism: Homo sapiens
Source: MSigDB 2026.2.Hs, GO biological process

Members (11):
- DPEP2 (dipeptidase 2)
- LYPLA2 (lysophospholipase 2)
- DPEP1 (dipeptidase 1)
- HPGD (15-hydroxyprostaglandin dehydrogenase)
- ABHD16A (abhydrolase domain containing 16A, phospholipase)
- CYP4F2 (cytochrome P450 family 4 subfamily F member 2)
- PTGR1 (prostaglandin reductase 1)
- CYP4A11 (cytochrome P450 family 4 subfamily A member 11)
- DPEP3 (dipeptidase 3)
- CYP4F12 (cytochrome P450 family 4 subfamily F member 12)
- CYP4F3 (cytochrome P450 family 4 subfamily F member 3)

Gene set: GOBP_ICOSANOID_CATABOLIC_PROCESS
icosanoid catabolic process
Exact source: GO:1901523
